# medial trapezoid nucleus

Organism: Mus musculus
Source: Enrichr library Allen Brain Atlas
Set type: genes expressed above or below the brain average in a brain structure
Resource: http://www.brain-map.org/

Up-regulated or higher (300):
Acot8, Acsl4, Adamts14, Adhfe1, Afm, Ahr, Ahsg, Aif1, Aif1l, Aimp2, Alpk2, Alpk3, Alx4, Ankrd44, Anln, Antxr2, Apob, APOBEC3B, Arhgap42, Asf1b, Atf7ip2, Atpaf2, B3galt4, B4galt4, Bard1,
Bcl10, Bend3, Bhlha9, Bmp8a, Btg3, Btn1a1, C11ORF86, C19ORF47, C1ORF74, C3ORF52, C9ORF64, Cacng1, Casp8ap2, Ccne2, Ccs, Cd180, Cd226, Cdc42ep5, Cdc5l, Cdkal1, Cenpq, Cfi, Chpt1, Cib3, Cideb,
Cisd2, Clcc1, Cldn17, Cldn18, Cldn22, Cmtm3, Cmtm8, Cnn1, Cnot6, Col9a1, Cpa1, Cpap, Cpxm1, Crip1, Ctrl, Ctsk, Cul5, Cyb561d2, Cyth2, Dennd2c, Dmbt1, Dnajb13, Dntt, Dppa4, Dpt,
Dram2, Dusp23, Eddm3b, Egf, Eif4ebp3, Elf4, Enpep, Ephb4, Epx, F3, Fbxl7, Fbxo17, Fbxo32, Fcer1g, Fcgr2b, Fgf15, Frem2, Frg1, Frs3, G3bp1, G6pc1, Gabrr1, Galnt1, Gcsh, Gfpt2,
Gkn1, Gldn, Gnat2, Gphb5, Gpr84, Gramd2b, Grap2, Grik4, Gsta3, Gstm1, Gsx2, Gtse1, Haus4, Heatr6, Hsd17b2, Hsf2, Hspg2, Il13ra1, Il20rb, Inhbc, Irf7, Itln1, Kank4, Kcng2, Kcnj16,
Kcnmb2, Kctd5, KIAA0825, KIAA1324L, Klf1, Klf11, Klhl15, Klhl32, Klkb1, Kpna7, Krt28, Krt40, Lamb2, Lctl, Lgr5, Lif, Lig1, Lmbr1l, LOC102723899, LOC81691, Lrp2bp, Ly6g5c, Lypd3, Manea, Masp2,
Mb, Mcm3, Me2, Med31, Mettl13, Mgarp, Miox, Mmp10, Mmp3, Mocs3, Mogat1, Morn3, Mpzl3, Msto1, Mtbp, Myh7, Myl12b, Myo6, Naga, Nans, Nbeal2, Ncoa4, Ndst2, Nhlh1, Nipsnap3a,
Nkain3, Nkg7, Nlrc5, Nlrp5, Nlrx1, Nod2, Npbwr1, Nudcd2, Nuf2, Ocm, Odf4, Omp, Ooep, Or51i1, Ostn, Ovch2, P2ry13, Palb2, Panx3, Parp2, Parvg, Pbld1, Pcdhac1, Pdzd7, Peli3,
Pikfyve, Pkmyt1, Pla2g4a, Plek2, Plpp5, Poglut2, Pou5f1, Prdm9, Prokr2, Pudp, Rab39a, Rabl3, Rbm44, Rbm4b, Riok1, Rnf138, Rnf170, Rnf222, Rpp21, Rtel1, Rubcnl, Rwdd2b, Ryk, Sardh, Scrt2,
Sec16b, Selenbp1, Sema4b, Sephs1, Shcbp1, Shh, Shroom1, Slamf1, Slc12a3, Slc12a7, Slc17a2, Slc25a24, Slc25a32, Slc4a1, Slc5a2, Slc67a1, Slc6a6, Lat2, Snx11, Sord, Spns3, Spo11, Stab1, Stk24, Sycn,
Taf1d, Tas2r146-ps1, TAS2R41, Tchhl1, Tex2, Tfpi, Thumpd1, Ticam1, Tjp3, Tktl2, Tlx2, Tm7sf2, Tmc6, Tmco4, Tmeff1, Tmem17, Tmem171, Tmem185b, Tmem190, Tmprss11a, Tmprss11d, Tmt1b, Tnfaip2, Tnfaip8, Tnfrsf11a,
Tnfsf15, Tpbg, Trib3, Trim55, Triobp, Trpm6, Tslp, Tssk3, Tstd2, Ttc23l, Ubqlnl, Upk1b, Usp42, Vezf1, Vsig10l, Wt1, Ydjc, Ywhaq, Zcwpw1, Zfp263, Zfp488, Zfp503, Zg16, Zp3, Zscan29

Down-regulated or lower (300):
Abca3, Abcd1, Aco2, Acot4, Acsm5, Acta1, Add2, Adgrl3, Ahcyl1, Aldoa, Arf1, Arl13b, Arrb2, Ate1, Atf1, Atp6v0b, Atp6v1c1, Atp6v1d, Atp9a, B9d1, Bbc3, Bex1, Brwd1, Brwd3, C12ORF55,
C17ORF53, C1ORF189, C6ORF163, C9ORF171, Cacna2d4, Camk2g, Cbfa2t2, Cbr1, Cbx1, Cd200r1l, Cd47, Cdc27, Cdc42bpa, Cdca8, Cdk10, Cdk12, Cdx1, Chd2, Chga, Chgb, Chrna3, Cib4, Clic1, Clip2, Cnbp,
Copa, Cpe, Creld2, Csnk1g1, Cthrc1, Ctps2, Dbr1, Dctn2, Ddost, Deaf1, Derl1, Dlx3, Dmap1, Dnaaf11, Dtnb, Dtx3, Dusp11, Eif2ak2, Eif4a2, Ep300, Fabp1, Fam47c, Fam72a, Fbxo22, Fgd1,
Flywch2, Fzr1, Gabarapl1, Gabbr1, Gabrg2, Galnt13, Galnt6, Gdi1, Get3, Gfod2, Gigyf2, Glipr1l2, Glt8d1, Cycs, Gmeb2, Gnas, Gpld1, Gtf2i, Hepacam2, Herc2, Hint3, Hk1, Hmgn1, HMP19, Hnrnpm,
Hr, Hspa4, Hspb7, Il7r, Ilf3, Immt, Irx6, Itfg1, Itgae, Itprip, Kansl3, KIAA1279, Kif1a, Kif24, Kif3a, Kifap3, Klhdc3, Lancl1, Lepr, Lin7a, Luc7l2, Lyg2, Maea, Malt1, Man2b2,
Man2c1, Mansc1, Med12l, Mefv, Mga, Mia3, Mlf2, Mmd, Morc3, Mrpl45, Mtss2, Myh9, Myl6, N4bp1, Nap1l5, Napb, Nars1, Naxd, Ndfip1, Ndrg4, Ndufa12, Ngdn, Nktr, Nlgn1, Npr3,
Ntan1, Ntm, Nub1, Nudt11, Nup155, Oaz1, Opa1, Optc, Orc2, Orc4, Oxsr1, Pabir1, Paf1, Paip2, Papola, Paqr3, Pcdhb15, Pdha1, Pdxp, Peg3, Phf14, Pi4ka, Pnma8b, Pnn, Popdc1,
Pou3f2, Ppp1r3b, Ppp6r3, Pkd1, Psip1, Psmd11, Psmd4, Ptges, Ptgs1, Ptpn23, Ptpn5, Pwwp3b, Rab11b, Rab11fip4, Rab12, Rab6b, Rab9b, Rac3, Rad21, Ranbp9, Rbm14, Rbm15b, Rbsn, Rcn2, Retreg3,
Rhpn2, Rnf25, Rnf34, Rnf38, Rph3al, Rpl10, Rpl6, Rpl7, Rpn1, Rsl1d1, Sars1, Saxo6, Scai, Scg5, Scn3a, Scyl3, Serpinb8, Set, Setd5, Sfrp5, Sfxn1, Shisa7, Slc12a5, Slc1a4, Slc2a12,
Slc30a2, Slc35f3, Slc39a7, Slc43a3, Slc9a7, Smarca1, Smarca2, Snap25, Snapc3, Snapc4, Sntn, Sorcs1, Sox9, Spop, Srfbp1, Srgap3, Sri, Srsf7, Stac, Stac2, Stk25, Syngr3, Synj1, Syt1, Taar9,
Taf12, Tars1, Tcaf1, Tecr, Tfcp2, Themis, Tifab, Timp2, Tinf2, Tkt, Tm2d3, Tmem131, Tmem196, Tmem59l, Tmie, Tmprss11e, Top1, Tor1aip2, Tpi1, Trappc6a, Trappc6b, Trmt112, Ttc13, Ttc3, Tubb2b,
Ubl3, Ubtf, Ucn, Upf3a, Upk3b, Urm1, Usp34, Vamp4, Vgf, Vps37b, Vwc2, Wdr19, Wdr27, Wdr37, Rad51, Ywhae, Zfp106, Zfyve1, Zfyve27, Zmiz2, Zmym6, Zmynd10, ZNF23, ZNF91, Zscan21
